# regulation of leukocyte apoptotic process

Organism: Rattus norvegicus
Source: Gene Ontology annotations
Aspect: biological process
Evidence codes: IEA electronic annotation

Any process that modulates the frequency, rate or extent of leukocyte apoptotic process.

Genes annotated directly (1):
- Cd44 (CD44 molecule): involved in, IEA

Further genes annotated to more specific terms (108):
P2rx7, Cd3g, Il3, Cd74, Ccl5, Mir106b, Nfkbid, Selenos, Tnfrsf4, Cd24, Pten, Birc7, Hcar2, Wnt5a, Nr4a3, Tsc22d3, Slc39a10, Mif, Ghsr, Rapgef2, Hsh2d, Foxp1, Fcer1g, Il10, Il2,
Ccl21, Gpam, Prkcq, Ormdl3, Mir363, Aurkb, Adam17, Cd47, Mir19b1, Blm, Pip, Fcmr, Mir92a2, Slc46a2, Pik3cd, Nod2, Mir20b, Perp, Gimap8, Cd274, Ptcra, Fadd, Anxa1, Mirlet7b, Hcls1,
Zc3h8, Lyn, Mir34a, Ccr5, Casp8, Hif1a, Irs2, Slc7a11, Adam8, Axl, Pik3cb, Mertk, Ripk3, Vhl, Fcar, Ada, Cxcr2, Pdcd7, Mir93, Myc, Kitlg, Siglec1, Stat5a, Fcgr2b, Mir19b2,
Mir106a, St3gal1, Rag1, Ccl19, Mef2c, Il18, Sirt1, Rorc, Cd27, St6gal1, Gas6, Prkd2, Bax, Noc2l, Il7r, Jak3, Lgals3, Arg2, Mir92a1, Dock8, Lgals5, Cdkn2a, Bcl10, Bmp4, Efna1,
Cxcl12, Mir17, Fnip1, Tp53, Icam1, Bbc3, Tgfb2, Ido1

Identifier: GO:2000106
Parent terms: is a regulation of apoptotic process
Regulates: regulates leukocyte apoptotic process
Child terms with annotated genes: regulation of mast cell apoptotic process (5); regulation of neutrophil apoptotic process (10); regulation of lymphocyte apoptotic process (76); negative regulation of leukocyte apoptotic process (67); positive regulation of leukocyte apoptotic process (36); regulation of macrophage apoptotic process (10); regulation of dendritic cell apoptotic process (9)
